InterPro Predicted Protein Domain Annotations
Organism: Homo sapiens
Source: Harmonizome
Protein domains predicted for gene products based on sequence similarity to known domain signatures

TMEM208 (Protein of unknown function DUF788, TMEM208)
RPL6 (Ribosomal protein L6, N-terminal)
METAP2 (Peptidase M24A, methionine aminopeptidase, subfamily 2)
ACTR3, ACTR3B, ACTR3C (Actin-related protein 3)
SNX13, SNX14, SNX19, SNX25 (Sorting nexin, C-terminal)
TPT1 (Translationally controlled tumour protein, conserved site)
ATP2B4 (Plasma membrane calcium-transporting ATPase 4)
GOLM1 (Golgi membrane protein 1)
PTPRA (Receptor tyrosine-protein phosphatase alpha)
SNRPC (U1 small nuclear ribonucleoprotein C)
SYTL1 (Synaptotagmin-like protein 1)
DIPK2A, DIPK2B, DIPK1A, DIPK1B, DIPK1C, PKDCC (FAM69, protein-kinase domain)
ATM, ATR, MTOR, PRKDC, SMG1, TRRAP (PIK-related kinase)
SERPINB1 (Leukocyte elastase inhibitor (serpin B1))
C10orf53 (Uncharacterised protein family UPF0728)
LANCL1, LANCL2, LANCL3 (Lanthionine synthetase C-like)
CNPPD1 (Cyclin PHO80-like)
DERA (Deoxyribose-phosphate aldolase)
PLAA (PLAA family ubiquitin binding, PFU)
RRM1 (ATP-cone)
NUBP1 (Cytosolic Fe-S cluster assembly factor NUBP1/Nbp35)
BDNF, NGF, NTF3, NTF4 (Nerve growth factor-like)
TCF7 (Transcription factor 7)
NARF, CIAO3 (Iron hydrogenase, small subunit-like)
VPS54 (Vps54-like)
WTAP (Pre-mRNA-splicing regulator WTAP)
SUPT5H (Transcription elongation factor Spt5, NGN domain)
PRPF4 (U4/U6 small nuclear ribonucleoprotein Prp4)
CASP1, CASP12, CASP2, CASP4, CASP5, CASP9 (Caspase, interleukin-1 beta convertase-type)
PAPOLA, PAPOLB, PAPOLG (Poly(A) polymerase, RNA-binding domain)
